# Villous Atrophy

Organism: Homo sapiens
Source: Harmonizome dataset DisGeNET Gene-Phenotype Associations
Set type: phenotype
Association: gene-phenotype associations curated from genetic association studies
Measurement: genetic association by data aggregation from genome-wide association and other genetic association studies

The enteric villi are atrophic or absent. (Human Phenotype Ontology, HP_0011473)

Genes (19):
ALG3, PCSK1, RFXANK, MPI, SPINK5, WNT2B, RFX5, FOXP3, CIITA, IL2RA, DGAT1, SKIC2, EPCAM, STX3, MYO5B, STAT1, SKIC3, RFXAP, ADAM17

Link: https://www.disgenet.org/browser/0/1/0/C0554101
